Organism: Danio rerio
Source: Gene Ontology annotations
Aspect: biological process
Evidence codes: IBA biological aspect of ancestor

Genes annotated directly (2):
- tjp3 (tight junction protein 3): involved in, IBA
- tjp2a (tight junction protein 2a (zona occludens 2)): involved in, IBA

GO term: positive regulation of blood-brain barrier permeability
Any process that increases blood-brain barrier permeability, the quality of the blood-brain barrier that allows for a controlled passage of substances (e.g. macromolecules, small molecules, ions) into and out of the brain.
Identifier: GO:1905605
Synonyms: positive regulation of BBB permeability; positive regulation of blood/brain barrier permeability; up-regulation of BBB permeability; up-regulation of blood-brain barrier permeability; up-regulation of blood/brain barrier permeability; upregulation of BBB permeability
Parent terms: is a positive regulation of vascular permeability; is a regulation of blood-brain barrier permeability
